PNAT
Rattus norvegicus, PANTHER Pathway, Enrichment Map gene sets

Identifier: P05912
Note: members projected from human orthologs

Genes (43):
Drd2, Prkacb, Drd1, Kcnk9, Snap23, Vamp1, Kcnk3, Prkar2a, Epb41, Gnb4, Slc18a2, Adcy7, Drd4, Vamp8, Vamp2, Epb41l2, Gng11, Gnb1, Ppp1r1b, Prkx, Prkar2b, Gnb3, Adcy2, Gnai1, Gnai2,
Gng3, Gnaz, Flna, Snap25, Epb41l3, Snap29, Slc6a3, Drd5, Epb41l1, Gng8, Ppp1cc, Clic6, Gnai3, Ppp1ca, Vamp3, Stx3, Gnb2, Prkaca
